positive regulation of SMAD protein signal transduction
Homo sapiens, Gene Ontology annotations

Any process that increases the rate, frequency or extent of SMAD protein signal transduction.

Identifier: GO:0060391
Parent terms: is a regulation of SMAD protein signal transduction; is a positive regulation of transmembrane receptor protein serine/threonine kinase signaling pathway; is a positive regulation of intracellular signal transduction
Regulates: positively regulates SMAD protein signal transduction
Aspect: biological process
Evidence codes: IDA direct assay; IEA electronic annotation; IGI genetic interaction; IMP mutant phenotype; ISS sequence or structural similarity; TAS traceable author statement

Genes annotated directly (42):
- CSNK2B (casein kinase 2 beta): involved in, IDA (part of positive regulation of activin receptor signaling pathway) PMID:19592636
- SMAD4 (SMAD family member 4): involved in, ISS; IEA
- TGFB3 (transforming growth factor beta 3): involved in, ISS (part of transforming growth factor beta receptor signaling pathway)
- GDF6 (growth differentiation factor 6): involved in, IDA PMID:16049014; IMP PMID:26643732; ISS; IEA
- NODAL (nodal growth differentiation factor): involved in, IMP PMID:21741376
- BMPR1A (bone morphogenetic protein receptor type 1A): involved in, IMP (occurs in microvascular endothelial cell; part of BMP signaling pathway) PMID:24882581; IDA (has input SMAD1; part of BMP signaling pathway; has input SMAD5; part of BMP signaling pathway; has input SMAD9) PMID:24904118; IDA (part of BMP signaling pathway) PMID:9389648
- BMP5 (bone morphogenetic protein 5): involved in, IDA (has input SMAD1; happens during dendrite development; part of BMP signaling pathway) PMID:11580864; IEA
- TTK (TTK protein kinase): involved in, TAS PMID:19018011
- TGFBR1 (transforming growth factor beta receptor 1): involved in, IDA (part of transforming growth factor beta receptor signaling pathway) PMID:11157754; IDA (part of transforming growth factor beta receptor signaling pathway) PMID:12015308; IDA PMID:18625725; IDA PMID:19736306; 4 more
- TGFB2 (transforming growth factor beta 2): involved in, IDA (part of transforming growth factor beta receptor signaling pathway) PMID:11157754; IDA (part of transforming growth factor beta receptor signaling pathway) PMID:17192487; IDA (occurs in dental pulp cell; part of transforming growth factor beta receptor signaling pathway) PMID:18358889; IEA
- ACVR2A (activin A receptor type 2A): involved in, IMP (has input SMAD2; part of BMP signaling pathway) PMID:19366699
- TGFB1 (transforming growth factor beta 1): involved in, IDA (part of transforming growth factor beta receptor signaling pathway) PMID:17438144; IDA (part of transforming growth factor beta receptor signaling pathway) PMID:17999987; IDA (part of transforming growth factor beta receptor signaling pathway) PMID:18453574; IDA (part of transforming growth factor beta receptor signaling pathway) PMID:19366691; 12 more
- DAB2 (DAB adaptor protein 2): involved in, IDA PMID:11387212
- JAK2 (Janus kinase 2): acts upstream of or within, IGI with KIAA0319 PMID:28334068
- KIAA0319 (KIAA0319): acts upstream of or within, IGI with JAK2 PMID:28334068; IGI with SH2B1 PMID:28334068; IMP PMID:28334068
- ATOH8 (atonal bHLH transcription factor 8): involved in, IDA PMID:24236640
- BMPR2 (bone morphogenetic protein receptor type 2): acts upstream of or within, IGI with BMP2 (occurs in smooth muscle cell of the pulmonary artery; part of BMP signaling pathway) PMID:18382765 | involved in, IMP PMID:17992660; IMP (has input SMAD5; part of BMP signaling pathway; has input SMAD1; part of BMP signaling pathway) PMID:19366699
- GDF2 (growth differentiation factor 2): involved in, IDA (part of BMP signaling pathway) PMID:17068149; IDA (has input SMAD2; part of BMP signaling pathway; has input SMAD5; part of BMP signaling pathway; has input SMAD1) PMID:19366699; IDA (has input SMAD1; part of BMP signaling pathway) PMID:19903896
- TGFBR2 (transforming growth factor beta receptor 2): involved in, IDA (part of transforming growth factor beta receptor signaling pathway) PMID:11157754; IDA (part of transforming growth factor beta receptor signaling pathway) PMID:18453574; IMP (part of transforming growth factor beta receptor signaling pathway) PMID:24606633; IMP (occurs in mesothelial cell of pleura; part of transforming growth factor beta receptor signaling pathway; has input SMAD2; has input SMAD3) PMID:28131417
- GDF5 (growth differentiation factor 5): involved in, IDA PMID:21976273; IDA PMID:25092592
- BMP6 (bone morphogenetic protein 6): involved in, IDA (has input SMAD5; part of BMP signaling pathway; has input SMAD1; part of BMP signaling pathway) PMID:19366699; ISS (occurs in liver; has input SMAD1; part of BMP signaling pathway; occurs in liver; has input SMAD5); IEA
- GLCE (glucuronic acid epimerase): involved in, IEA
- GDF7 (growth differentiation factor 7): involved in, IDA PMID:16049014
- TGFBR3 (transforming growth factor beta receptor 3): involved in, IMP (part of transforming growth factor beta receptor signaling pathway) PMID:11157754; IDA (part of BMP signaling pathway) PMID:18184661; IMP (occurs in cardiac atrium fibroblast; has input SMAD1) PMID:30729664
- ACVR1 (activin A receptor type 1): involved in, IDA (part of activin receptor signaling pathway) PMID:19506109; IDA PMID:19736306; ISS (has input SMAD2; occurs in atrioventricular canal endocardium; part of BMP signaling pathway); IEA
- BMP7 (bone morphogenetic protein 7): involved in, TAS (has input SMAD1; happens during dendrite development; part of BMP signaling pathway) PMID:11580864; IDA (part of BMP signaling pathway) PMID:16049014; IDA PMID:17244894; IDA (part of BMP signaling pathway) PMID:19736306; 3 more
- BMPER (BMP binding endothelial regulator): involved in, IDA PMID:18787191
- HFE (homeostatic iron regulator): involved in, IDA (has input SMAD1; part of BMP signaling pathway; has input SMAD5; part of BMP signaling pathway; has input SMAD9) PMID:24904118
- GDF11 (growth differentiation factor 11): involved in, IMP PMID:28257634; IEA
- BMP10 (bone morphogenetic protein 10): involved in, IDA PMID:16049014; IDA (part of BMP signaling pathway) PMID:17068149; IDA (has input SMAD1; part of BMP signaling pathway) PMID:19903896; ISS (part of BMP signaling pathway); 1 more
- SMAD3 (SMAD family member 3): involved in, IMP PMID:15107418
- BMP2 (bone morphogenetic protein 2): acts upstream of or within, IDA (occurs in smooth muscle cell of the pulmonary artery; part of BMP signaling pathway) PMID:18382765 | involved in, IDA PMID:16049014; IMP PMID:17992660; IDA (part of BMP signaling pathway) PMID:18184661; IMP (part of BMP signaling pathway) PMID:19664780; 3 more
- INHBA (inhibin subunit beta A): involved in, IDA PMID:19736306
- NUP93 (nucleoporin 93): involved in, IDA PMID:26878725; IEA
- PSG9 (pregnancy specific beta-1-glycoprotein 9): involved in, IDA PMID:27389696
- PARP1 (poly(ADP-ribose) polymerase 1): involved in, IEA
- ENG (endoglin): involved in, IDA (part of transforming growth factor beta receptor signaling pathway) PMID:12015308; IMP PMID:18974388
- ACVRL1 (activin A receptor like type 1): involved in, IMP (has input SMAD2; part of BMP signaling pathway; has input SMAD5; part of BMP signaling pathway; has input SMAD1) PMID:19366699; IMP (has input SMAD1; part of BMP signaling pathway) PMID:19903896; IEA
- BMP4 (bone morphogenetic protein 4): involved in, IDA PMID:16816361; IDA PMID:17244894; IMP PMID:17992660; IDA (part of BMP signaling pathway) PMID:18787191; 3 more
- SH2B1 (SH2B adaptor protein 1): acts upstream of or within, IGI with KIAA0319 PMID:28334068
- TWSG1 (twisted gastrulation BMP signaling modulator 1): involved in, IDA (has input SMAD2; occurs in CD4-positive helper T cell; part of positive regulation of transforming growth factor beta receptor signaling pathway) PMID:17164348
- AMH (anti-Mullerian hormone): involved in, IDA PMID:20861221
